GO0050995 negative regulation of lipid catabolic process
Rattus norvegicus, miEAA, miRWalk GO mature

microRNAs (3):
rno-miR-150-5p, rno-miR-290, rno-miR-342-3p
